Relations of Homo sapiens GSTZ1 in curated interaction databases, through Pathway Commons

GSTZ1 interacts with ABL1 (IntAct) [PMID 17474147]; AGR2 (BioGRID) [PMID 30575818]; ANG (IntAct) [PMID 28777577]; BAG3 (BioGRID) [PMID 23824909]; CFTR (IntAct) [PMID 29924966]; CLVS2 (IntAct/BioGRID) [PMID 32296183]; CRYAA (BioGRID) [PMID 24453475]; FYN (IntAct) [PMID 17474147]; GORASP2 (IntAct/BioGRID) [PMID 32296183]; GRB2 (IntAct) [PMID 17474147]; GSS (HPRD) [PMID 15173170]; HNF4A (BIND) [PMID 14988562]; HNRNPL (BIND) [PMID 15889141]; ICOS (IntAct) [PMID 27135603]; KLHL24 (BioGRID) [PMID 33961781]; MYC (BioGRID) [PMID 29467282]; NCK1 (IntAct) [PMID 17474147]; PLA2G4D (BioGRID) [PMID 33961781]; PLEKHG4 (IntAct/BioGRID) [PMID 32296183]; PPP1CC (IntAct/BioGRID) [PMID 21382349]; PRDX6 (BioGRID) [PMID 26344197]; QARS1 (IntAct/BioGRID) [PMID 32296183]; RBPMS (IntAct/BioGRID) [PMID 28514442, 33961781]; RCAN2 (BioGRID) [PMID 26186194]; SOD1 (BioGRID) [PMID 26344197].
GSTZ1 interacts with TCP11 (IntAct/BioGRID) [PMID 32296183]; TRAF2 (IntAct/BioGRID) [PMID 32296183]; TRIM67 (BioGRID) [PMID 36215168]; VCP (BioGRID) [PMID 29540532, 35562734]; ZMYND12 (IntAct/BioGRID) [PMID 32296183]; ZRANB1 (BioGRID) [PMID 35944360].